GO term: Mis6-Sim4 complex
Species: Homo sapiens
Database: Gene Ontology annotations
Description: A protein complex that forms part of the inner kinetochore, which is involved in the loading of the centromeric histone h3 variant CENP-A onto centromeres and in centromere specific heterochromatin formation. The complex contains about 12 proteins, of which two are known as Mis6 and Sim4 in S. pombe and CENP-I and CENP-H in human.
Identifier: GO:0031511
Synonyms: Mis6-Mal2-Sim4 centromere complex; Sim4 complex
Parent terms: is a protein-containing complex; part of inner kinetochore
Aspect: cellular component
Evidence codes: IBA biological aspect of ancestor

Genes annotated directly (1):
- CENPO (centromere protein O): part of, IBA
